Compound: PD230390
Species: Homo sapiens
Database: Probes & Drugs

Targets (9):
- ALDH1A1 (aldehyde dehydrogenase 1 family member A1): biochemical pActivity 4.6
- AMPC: biochemical pActivity 5.45
- HTT (huntingtin): biochemical pActivity 4.45
- L3MBTL1 (L3MBTL histone methyl-lysine binding protein 1): biochemical pActivity 5.1
- LMNA (lamin A/C): biochemical pActivity 4.45
- MAPK1 (mitogen-activated protein kinase 1): biochemical pActivity 4.4
- MAPT (microtubule associated protein tau): biochemical pActivity 4.55
- RORC (RAR related orphan receptor C): biochemical pActivity 4.6
- TIMM10 (translocase of inner mitochondrial membrane 10): biochemical pActivity 4.23
